BRCA1-C complex
Mus musculus, Gene Ontology annotations

A protein complex that contains the BRCA1-BARD1 heterodimer, CtIP and Mre11/Rad50/NBS1 (M/R/N) complex, and binds to DNA at DNA damage sites. BRCA1-C binding ta damaged DNA is required for DNA damage-induced Chk1 phosphorylation and the G2/M transition checkpoint.

Identifier: GO:0070533
Parent terms: is a nuclear protein-containing complex
Aspect: cellular component
Evidence codes: IBA biological aspect of ancestor; IEA electronic annotation; ISO sequence orthology

Genes annotated directly (6):
- Rbbp8 (retinoblastoma binding protein 8, endonuclease): part of, IEA; ISO
- Brca1 (breast cancer 1, early onset): part of, IBA; IEA; ISO
- Bard1 (BRCA1 associated RING domain 1): part of, IBA; IEA; ISO
- Mre11a (MRE11A homolog A, double strand break repair nuclease): part of, IEA; ISO
- Nbn (nibrin): part of, IEA; ISO
- Rad50 (RAD50 double strand break repair protein): part of, ISO
